MHC class I protein complex
Rattus norvegicus, Gene Ontology annotations

A transmembrane protein complex composed of a MHC class I alpha chain and an invariant beta2-microglobin chain, and with or without a bound peptide antigen. Class I here refers to classical class I molecules.

Identifier: GO:0042612
Parent terms: is a MHC protein complex
Aspect: cellular component
Evidence codes: IEA electronic annotation; ISO sequence orthology

Genes annotated directly (3):
- B2m (beta-2 microglobulin): part of, IEA
- RT1-A2 (RT1 class Ia, locus A2): part of, ISO
- RT1-CE16 (RT1 class I, locus CE16): part of, ISO

Shown not to apply (1):
- Hfe (homeostatic iron regulator): part of, ISO
